microRNA set: GO0050665 hydrogen peroxide biosynthetic process
Species: Homo sapiens
Database: miEAA, miRWalk GO mature

microRNAs (6):
- hsa-miR-197-3p
- hsa-miR-15b-5p
- hsa-miR-377-3p
- hsa-miR-320a-3p
- hsa-let-7b-5p
- hsa-miR-378a-3p
